trunk neural crest
Danio rerio, Alliance of Genome Resources curated wild-type expression

Neural crest that is part of the trunk.

Identifier: ZFA:0001024
Parent terms: is a neural crest
Child terms with annotated genes: premigratory trunk neural crest (2); migratory trunk neural crest (1); trunk neural crest cell (12)
Aspect: zebrafish anatomy

Genes expressed here (23):
- chga (chromogranin A): (Segmentation:20-25 somites, RNA in situ) PMID:18586978; (Pharyngula:Prim-5, RNA in situ) PMID:18586978; 2 more
- crestin (crestin): (Segmentation:10-13 somites, RNA in situ) PMID:17013879; (Pharyngula:Prim-5, RNA in situ) PMID:40500755; 8 more
- csf1ra (colony stimulating factor 1 receptor, a): (Pharyngula:Prim-5, RNA in situ) PMID:18417109
- cygb1 (cytoglobin 1): (Segmentation:14-19 somites, RT-PCR) PMID:33358912
- disc1 (DISC1 scaffold protein): (Pharyngula:Prim-5, RNA in situ) PMID:18996920; (Pharyngula:Prim-5, RNA in situ) PMID:19570850
- dmxl2 (Dmx like 2): (Segmentation:10-13 somites, RNA in situ) PMID:24802872
- ednrab (endothelin receptor type Ab): (Segmentation:14-19 somites, RNA in situ) PMID:17166927
- ets1 (ETS proto-oncogene 1, transcription factor): (Segmentation:14-19 somites, RNA in situ) PMID:31645763
- foxd3 (forkhead box D3): (Segmentation:14-19 somites, RNA in situ) PMID:10357894; (Segmentation:14-19 somites, RNA in situ) PMID:18068699
- fscn1a (fascin actin-bundling protein 1a): (Segmentation:14-19 somites, RNA in situ) PMID:25607881; (Pharyngula:Prim-5, RNA in situ) PMID:25607881
- gjb8 (gap junction protein beta 8): (Pharyngula:Prim-5, RNA in situ) PMID:35906287
- hes3 (hes family bHLH transcription factor 3): (Segmentation:14-19 somites, RNA in situ) PMID:15169758
- idh1 (isocitrate dehydrogenase (NADP(+)) 1): (Pharyngula:Prim-25, RNA in situ) PMID:25778530
- ltk (leukocyte receptor tyrosine kinase): (Pharyngula:Prim-5, RNA in situ) PMID:18369445; (Segmentation:26+ somites, RNA in situ) PMID:18369445
- pax7a (paired box 7a): (Pharyngula:Prim-5, immunohistochemistry) PMID:17554685; (Segmentation:20-25 somites, immunohistochemistry) PMID:17554685
- pax7b (paired box 7b): (Pharyngula:Prim-5, RNA in situ) PMID:18417109
- ptger4b (prostaglandin E receptor 4 (subtype EP4) b): (Pharyngula:Prim-5, RNA in situ) PMID:34549801; (Segmentation:20-25 somites, RNA in situ) PMID:34549801
- snai1b (snail family zinc finger 1b): (Segmentation:14-19 somites, RNA in situ) PMID:10357894; (Segmentation:10-13 somites, RNA in situ) PMID:18446220
- socs4 (suppressor of cytokine signaling 4): (Segmentation:14-19 somites, RNA in situ) PMID:35204004
- sox10 (SRY-box transcription factor 10): (Segmentation:14-19 somites, RNA in situ) PMID:31645763; (Segmentation:14-19 somites, RNA in situ) PMID:18068699; 6 more
- sox8b (SRY-box transcription factor 8b): (Segmentation:14-19 somites, RNA in situ) PMID:31645763
- sox9b (SRY-box transcription factor 9b): (Segmentation:10-13 somites, RNA in situ) PMID:18446220
- tfap2a (transcription factor AP-2 alpha): (Segmentation:14-19 somites, RNA in situ) PMID:31645763; (Segmentation:14-19 somites, RNA in situ) PMID:10357894; 1 more

Further genes annotated to more specific terms (9):
- aox5 (aldehyde oxidase 5)
- gbx2 (gastrulation brain homeobox 2)
- gch2 (GTP cyclohydrolase 2)
- mitfa (melanocyte inducing transcription factor a)
- nrp2b (neuropilin 2b)
- rab32a (RAB32a, member RAS oncogene family)
- rgs2 (regulator of G protein signaling 2)
- sema3d (sema domain, immunoglobulin domain (Ig), short basic domain, secreted, (semaphorin) 3D)
- tfec (transcription factor EC)
